p0013
Homo sapiens, Harmonizome dataset GeneRIF Biological Term Annotations

Set type: biological term
Association: gene-biological term associations from literature-supported statements describing functions of genes
Measurement: association by literature curation

Genes (8):
XPNPEP2, BRCA1, VEGFD, CACNA1C, TP53, CD7, MAGEC1, MAGEC2
